RNA processing
Aspergillus nidulans FGSC A4, Gene Ontology annotations

Any process involved in the conversion of one or more primary RNA transcripts into one or more mature RNA molecules.

Identifier: GO:0006396
Parent terms: is a primary metabolic process; part of gene expression; part of RNA biosynthetic process
Child terms with annotated genes: tRNA-type intron splice site recognition and cleavage (4); mitochondrial RNA processing (10); RNA 5'-end processing (37); rRNA processing (175); mRNA processing (145); tRNA processing (83); RNA splicing (130); snRNA processing (17); RNA 3'-end processing (43); sno(s)RNA processing (16); regulatory ncRNA processing (3); lncRNA processing (1)
Aspect: biological process
Further genes annotated only to more specific terms: 362
Evidence codes: IBA biological aspect of ancestor; IEA electronic annotation

Genes annotated directly: involved in, IBA (7):
- ANIA_04357 (putative RNA exonuclease)
- ANIA_06491 (Fcf2 domain-containing protein)
- ANIA_10498 (putative translation regulator (Cya5))
- ANIA_11022 (pentatricopeptide repeat protein)
- dbp7 (putative ATP-dependent RNA helicase)
- rex4 (putative 3'-5' exonuclease)
- tif1 (translation initiation factor tif1)

Genes annotated directly: involved in, IEA (41):
- ANIA_01474 (rRNA-processing endoribonuclease)
- ANIA_10574 (U6 snRNP complex subunit PRP24)
- ANIA_04760 (putative pre-mRNA splicing factor)
- ANIA_00189 (RNase P/RNase MRP complex subunit)
- clf1 (protein clf1)
- ANIA_00997 (mitochondrial 54S ribosomal protein mL44)
- ANIA_01045 (tRNA maturation protein LHP1)
- grc3 (polynucleotide 5'-hydroxyl-kinase)
- ANIA_04943 (SWAP/Surp domain-containing protein)
- syf1
- ANIA_10924 (tRNA adenylyltransferase)
- ANIA_03812 (exosome non-catalytic core subunit SKI6)
- ANIA_00141 (tRNA (uracil(54)-C(5))-methyltransferase)
- ANIA_05001 (uncharacterized protein)
- ANIA_10936 (pseudouridine synthase family protein)
- ANIA_02105 (mRNA splicing protein SMD1)
- ANIA_01957 (TrmH family RNA methyltransferase)
- ANIA_07762 (putative RNA 3'-terminal phosphate cyclase)
- ANIA_08073 (rRNA (cytosine-C5-)-methyltransferase NOP2)
- ANIA_05408 (uncharacterized protein)
- dcl2
- ANIA_04631 (ribonuclease P subunit p20 family protein)
- rna14 (cleavage polyadenylation factor subunit RNA14)
- ANIA_03657 (exosome catalytic subunit DIS3)
- clp1
- ANIA_02007 (putative small nuclear ribonucleoprotein SmD3)
- ANIA_07447 (U4/U6-U5 snRNP complex subunit PRP6)
- ANIA_10406 (exosome non-catalytic core subunit RRP4)
- ANIA_00247 (ribosome biosynthesis protein KRE33)
- ANIA_01635 (putative mRNA splicing protein (Prp39))
- LSM4
- ANIA_02147 (protein rrp5)
- ANIA_06111 (exosome non-catalytic core subunit RRP45)
- ANIA_08724 (WW domain binding protein 11)
- ANIA_04093 (tRNA-specific adenosine deaminase)
- ANIA_04505 (RBM8 family RNA-binding protein)
- ANIA_08794 (mitochondrial 54S ribosomal protein mL57)
- ANIA_11250 (exosome non-catalytic core subunit CSL4)
- ANIA_11224 (ribonuclease III)
- cbf5 (pseudouridine synthase swoC)
- ANIA_00072 (pseudouridine synthase PUS4)
